misfolded protein binding (GO:0051787)
Homo sapiens, miEAA, GO Annotations indirect mature

microRNAs (486):
hsa-miR-450a-1-3p, hsa-miR-1286, hsa-miR-760, hsa-miR-510-3p, hsa-miR-223-5p, hsa-miR-5006-3p, hsa-miR-6824-3p, hsa-miR-19b-3p, hsa-miR-4781-5p, hsa-miR-4289, hsa-miR-4488, hsa-miR-4660, hsa-miR-548ah-3p, hsa-miR-221-3p, hsa-miR-744-5p, hsa-miR-616-5p, hsa-miR-1306-5p, hsa-miR-335-5p, hsa-miR-6832-5p, hsa-miR-3159, hsa-miR-548aj-5p, hsa-miR-2467-3p, hsa-miR-505-3p, hsa-miR-29b-3p, hsa-miR-642a-5p,
hsa-miR-4746-3p, hsa-miR-30b-3p, hsa-miR-4716-5p, hsa-miR-17-5p, hsa-miR-6777-5p, hsa-miR-7114-3p, hsa-miR-8087, hsa-miR-495-3p, hsa-miR-6859-5p, hsa-miR-570-3p, hsa-miR-887-5p, hsa-miR-2052, hsa-miR-6751-5p, hsa-miR-3659, hsa-miR-4722-3p, hsa-miR-21-3p, hsa-miR-4668-3p, hsa-miR-3928-3p, hsa-miR-484, hsa-miR-4261, hsa-miR-373-3p, hsa-miR-520g-3p, hsa-miR-4469, hsa-miR-6516-3p, hsa-miR-6755-3p,
hsa-miR-3184-3p, hsa-miR-379-5p, hsa-miR-1237-5p, hsa-let-7e-5p, hsa-miR-4712-3p, hsa-miR-4482-5p, hsa-miR-4288, hsa-miR-6504-5p, hsa-miR-4284, hsa-miR-4793-5p, hsa-miR-6867-5p, hsa-miR-6506-5p, hsa-miR-145-3p, hsa-miR-32-5p, hsa-miR-876-5p, hsa-miR-520d-5p, hsa-miR-4793-3p, hsa-miR-302e, hsa-miR-4722-5p, hsa-miR-424-5p, hsa-miR-124-3p, hsa-miR-4698, hsa-miR-21-5p, hsa-miR-16-5p, hsa-miR-645,
hsa-miR-30c-2-3p, hsa-miR-6507-5p, hsa-miR-3130-5p, hsa-miR-199a-5p, hsa-miR-4310, hsa-miR-548x-5p, hsa-miR-6747-3p, hsa-miR-6764-3p, hsa-miR-365a-3p, hsa-miR-545-3p, hsa-miR-3133, hsa-miR-6878-5p, hsa-miR-3929, hsa-miR-888-5p, hsa-miR-302c-3p, hsa-miR-597-5p, hsa-miR-1180-5p, hsa-miR-6735-3p, hsa-miR-4424, hsa-miR-4733-5p, hsa-miR-1228-5p, hsa-miR-4665-5p, hsa-miR-548ah-5p, hsa-miR-6838-5p, hsa-miR-520a-3p,
hsa-miR-571, hsa-miR-1266-5p, hsa-miR-8076, hsa-miR-548f-5p, hsa-miR-5004-3p, hsa-miR-7-5p, hsa-miR-3689b-3p, hsa-miR-15b-5p, hsa-miR-6788-5p, hsa-miR-548j-3p, hsa-miR-1468-5p, hsa-miR-548g-5p, hsa-miR-935, hsa-miR-4505, hsa-miR-2861, hsa-miR-5703, hsa-miR-6731-5p, hsa-miR-644a, hsa-miR-330-5p, hsa-miR-4434, hsa-miR-496, hsa-miR-3116, hsa-miR-4435, hsa-miR-7855-5p, hsa-miR-627-3p,
hsa-miR-6513-5p, hsa-miR-6817-3p, hsa-miR-195-5p, hsa-miR-200c-3p, hsa-miR-4764-3p, hsa-miR-6855-5p, hsa-miR-6077, hsa-miR-3652, hsa-miR-940, hsa-miR-7847-3p, hsa-miR-335-3p, hsa-miR-4731-5p, hsa-miR-3606-5p, hsa-miR-4430, hsa-miR-4657, hsa-miR-1233-3p, hsa-miR-6514-5p, hsa-miR-548c-3p, hsa-miR-4755-5p, hsa-miR-632, hsa-miR-200b-3p, hsa-miR-6833-5p, hsa-miR-1226-3p, hsa-miR-3190-3p, hsa-miR-1287-5p,
hsa-miR-22-3p, hsa-miR-30c-1-3p, hsa-miR-384, hsa-miR-549a-3p, hsa-miR-3916, hsa-miR-1275, hsa-miR-6715a-3p, hsa-miR-4471, hsa-miR-103a-3p, hsa-miR-19b-1-5p, hsa-miR-520a-5p, hsa-miR-548u, hsa-miR-5688, hsa-miR-329-5p, hsa-miR-1290, hsa-miR-3185, hsa-miR-6806-3p, hsa-miR-890, hsa-miR-3170, hsa-miR-6124, hsa-miR-6783-3p, hsa-miR-519c-3p, hsa-miR-3713, hsa-miR-331-3p, hsa-miR-6872-3p,
hsa-miR-5683, hsa-miR-574-5p, hsa-miR-548aj-3p, hsa-miR-4777-5p, hsa-miR-3149, hsa-miR-7151-5p, hsa-miR-4764-5p, hsa-miR-3689c, hsa-miR-325, hsa-miR-877-5p, hsa-miR-5192, hsa-miR-185-5p, hsa-miR-3689a-3p, hsa-miR-7151-3p, hsa-miR-7157-5p, hsa-miR-10b-3p, hsa-miR-186-5p, hsa-miR-548m, hsa-miR-4302, hsa-miR-3074-5p, hsa-miR-5196-3p, hsa-miR-3613-3p, hsa-miR-3926, hsa-miR-577, hsa-miR-4752,
hsa-miR-1200, hsa-miR-544b, hsa-miR-1292-5p, hsa-miR-320a-3p, hsa-miR-4755-3p, hsa-miR-4320, hsa-miR-512-3p, hsa-miR-429, hsa-miR-4646-5p, hsa-miR-4524b-5p, hsa-miR-526b-3p, hsa-miR-411-5p, hsa-miR-585-3p, hsa-miR-3152-3p, hsa-miR-25-3p, hsa-miR-1273h-5p, hsa-miR-6807-5p, hsa-miR-3115, hsa-miR-491-3p, hsa-miR-1301-3p, hsa-miR-1264, hsa-miR-5579-5p, hsa-miR-3135b, hsa-miR-615-3p, hsa-miR-34a-5p,
hsa-miR-5692a, hsa-miR-221-5p, hsa-miR-675-5p, hsa-miR-7-2-3p, hsa-miR-1470, hsa-miR-520c-3p, hsa-miR-192-5p, hsa-miR-20b-5p, hsa-miR-3922-5p, hsa-miR-6848-5p, hsa-miR-7158-3p, hsa-miR-3622b-5p, hsa-miR-187-5p, hsa-miR-27b-3p, hsa-miR-371b-5p, hsa-miR-203b-3p, hsa-miR-548b-3p, hsa-miR-218-5p, hsa-miR-4769-3p, hsa-miR-8073, hsa-miR-15a-5p, hsa-miR-7110-3p, hsa-miR-4744, hsa-miR-100-5p, hsa-miR-20a-5p,
hsa-miR-8063, hsa-miR-302a-3p, hsa-miR-3148, hsa-miR-3663-5p, hsa-miR-6803-5p, hsa-miR-106b-5p, hsa-miR-1178-3p, hsa-miR-1185-5p, hsa-miR-4706, hsa-miR-383-3p, hsa-miR-4682, hsa-miR-6884-5p, hsa-miR-8054, hsa-miR-127-5p, hsa-miR-3679-5p, hsa-miR-6717-5p, hsa-miR-3664-3p, hsa-miR-3127-3p, hsa-miR-3064-5p, hsa-miR-125b-5p, hsa-miR-544a, hsa-miR-6873-3p, hsa-miR-146a-5p, hsa-miR-450b-5p, hsa-miR-1251-5p,
hsa-miR-8066, hsa-miR-4259, hsa-miR-4773, hsa-miR-4324, hsa-miR-372-3p, hsa-miR-6069, hsa-miR-5693, hsa-miR-378j, hsa-miR-4644, hsa-miR-6846-5p, hsa-miR-30c-5p, hsa-miR-519d-3p, hsa-miR-7844-5p, hsa-miR-4436a, hsa-miR-30a-5p, hsa-miR-4680-5p, hsa-miR-519b-3p, hsa-miR-3935, hsa-miR-4729, hsa-miR-5680, hsa-miR-1225-3p, hsa-miR-1231, hsa-miR-6856-5p, hsa-miR-106a-3p, hsa-miR-96-5p,
hsa-miR-19a-5p, hsa-miR-655-3p, hsa-miR-3923, hsa-miR-181b-5p, hsa-miR-3714, hsa-miR-4466, hsa-miR-548x-3p, hsa-miR-18a-3p, hsa-miR-4768-5p, hsa-miR-519a-3p, hsa-miR-4524a-5p, hsa-miR-493-5p, hsa-miR-92a-3p, hsa-miR-670-3p, hsa-miR-1268a, hsa-miR-548s, hsa-miR-1468-3p, hsa-miR-4531, hsa-miR-6818-5p, hsa-miR-892b, hsa-miR-5787, hsa-miR-6833-3p, hsa-miR-6839-5p, hsa-miR-5000-3p, hsa-miR-1265,
hsa-miR-619-5p, hsa-miR-3191-5p, hsa-miR-8060, hsa-miR-4306, hsa-miR-6889-5p, hsa-miR-520e-3p, hsa-miR-921, hsa-miR-548v, hsa-miR-374c-5p, hsa-miR-4252, hsa-miR-3175, hsa-miR-3678-3p, hsa-miR-3609, hsa-miR-4650-3p, hsa-miR-5007-3p, hsa-miR-29b-1-5p, hsa-miR-4516, hsa-miR-139-5p, hsa-miR-517-5p, hsa-miR-5047, hsa-miR-668-3p, hsa-miR-7161-5p, hsa-miR-204-5p, hsa-miR-425-5p, hsa-miR-6749-3p,
hsa-miR-7109-5p, hsa-miR-27a-3p, hsa-miR-7977, hsa-miR-3675-3p, hsa-miR-4775, hsa-miR-216b-5p, hsa-miR-4518, hsa-miR-122b-3p, hsa-miR-525-5p, hsa-miR-24-3p, hsa-miR-3934-5p, hsa-miR-7152-5p, hsa-miR-373-5p, hsa-miR-3529-5p, hsa-miR-4697-5p, hsa-miR-3913-5p, hsa-miR-922, hsa-miR-302b-3p, hsa-miR-6808-5p, hsa-miR-3915, hsa-miR-4667-3p, hsa-miR-181a-2-3p, hsa-miR-6780a-5p, hsa-miR-6727-3p, hsa-miR-7-1-3p,
hsa-miR-548aw, hsa-miR-4486, hsa-miR-4694-3p, hsa-miR-6751-3p, hsa-miR-378a-5p, hsa-miR-193b-3p, hsa-miR-5089-5p, hsa-miR-485-5p, hsa-miR-3140-3p, hsa-miR-6131, hsa-miR-506-5p, hsa-miR-4786-5p, hsa-miR-5589-3p, hsa-miR-4738-3p, hsa-miR-500a-3p, hsa-miR-5586-3p, hsa-miR-92b-3p, hsa-miR-4443, hsa-miR-543, hsa-miR-548az-5p, hsa-miR-548av-5p, hsa-miR-326, hsa-miR-2053, hsa-miR-19b-2-5p, hsa-miR-4254,
hsa-miR-367-3p, hsa-miR-548k, hsa-miR-410-3p, hsa-miR-122b-5p, hsa-miR-646, hsa-miR-26b-5p, hsa-miR-3122, hsa-miR-6890-5p, hsa-miR-4635, hsa-miR-6893-5p, hsa-let-7b-5p, hsa-miR-6845-3p, hsa-miR-539-5p, hsa-miR-497-5p, hsa-miR-665, hsa-miR-4330, hsa-miR-6758-5p, hsa-miR-324-3p, hsa-miR-4451, hsa-miR-4653-3p, hsa-miR-93-5p, hsa-miR-106a-5p, hsa-miR-552-3p, hsa-miR-215-5p, hsa-miR-1-3p,
hsa-miR-6832-3p, hsa-miR-132-3p, hsa-miR-1268b, hsa-miR-520b-3p, hsa-miR-204-3p, hsa-miR-6779-5p, hsa-miR-181a-5p, hsa-miR-1343-3p, hsa-miR-650, hsa-miR-6079, hsa-miR-222-3p, hsa-miR-8085, hsa-miR-6756-3p, hsa-miR-25-5p, hsa-miR-548t-5p, hsa-miR-590-3p, hsa-miR-3612, hsa-miR-3928-5p, hsa-miR-4749-5p, hsa-miR-520d-3p, hsa-miR-298, hsa-miR-610, hsa-miR-193a-3p, hsa-miR-503-5p, hsa-miR-5589-5p,
hsa-miR-4446-5p, hsa-miR-595, hsa-miR-363-3p, hsa-miR-3167, hsa-miR-4661-3p, hsa-miR-6842-3p, hsa-miR-548ae-3p, hsa-miR-581, hsa-miR-193b-5p, hsa-miR-518c-5p, hsa-miR-1199-5p, hsa-miR-584-5p, hsa-miR-93-3p, hsa-miR-8059, hsa-miR-5581-3p, hsa-miR-3605-5p, hsa-miR-4478, hsa-miR-548am-3p, hsa-miR-6885-3p, hsa-miR-4491, hsa-miR-107, hsa-miR-4802-5p, hsa-miR-520h, hsa-miR-3121-3p, hsa-miR-4709-3p,
hsa-miR-3125, hsa-miR-3690, hsa-miR-365b-3p, hsa-miR-548aq-3p, hsa-miR-8084, hsa-miR-524-5p, hsa-miR-873-5p, hsa-miR-5582-3p, hsa-miR-376a-5p, hsa-miR-8053, hsa-miR-302d-3p
